Organism: Homo sapiens
Source: Enrichr library Elsevier Pathway Collection
Set type: genes taking part in a curated pathway
Resource: http://www.transgene.ru/disease-pathways/

Genes (127):
ABCA4, ADAM9, AIFM1, AIPL1, ARF4, ARL2BP, ARL3, ATXN7, AVPR2, BAX, BEST1, CA4, CABP4, CACNA1F, CASP1, CASP7, CASR, CBS, CC2D2A, CDH23, CDHR1, CEP290, CERK, CERKL, CFAP418,
CLRN1, CNGA1, CNGB1, CNGB3, CNTF, COL2A1, CRB1, CRX, DGKI, DHDDS, DHX16, EYS, FAM161A, FGF2, FSCN2, GJB2, GNGT1, GNRH1, GRK1, GUCA1A, GUCA1B, GUCY2D, IDH3B, IMPDH1, IMPG2,
KLHL7, LRAT, MAK, MAP3K4, MC2R, MERTK, MFRP, MIR1-1, MIR133A1, MIR183, MIR96, MT-TS2, MVK, MYO7A, NGFR, NMNAT1, NPHP1, NPHP4, NR2E3, NRL, NXNL1, PANK2, PCARE, PCDH15, PDE6A,
PDE6B, PDE6G, PITPNM3, PKN1, PRCD, PRKCG, PROM1, PRPF3, PRPF31, PRPF6, PRPF8, PRPH, PRPH2, RBP3, RCD1, RDH12, REG3A, RHBDD2, RHO, RIMS1, RLBP1, ROCK1, ROM1, RP1, RP1L1,
RP2, RP24, RP9, RPE65, RPGR, RPGRIP1, SEC14L1, SEMA4A, SERPINF1, SLC19A2, SNRNP200, SORT1, SPAST, SPATA7, TENT4A, TLR3, TNF, TOPORS, TTPA, TUB, TULP1, UNC119, USH1A, USH1C, USH2A,
XIAP, ZNF513

Gene set: Proteins Involved in Retinitis Pigmentosa
